Otitis Media with Effusion
Homo sapiens, Rat Genome Database disease ontology annotations

Inflammation of the middle ear with a clear pale yellow-colored transudate.

Identifier: DOID:9008821
Synonyms: Middle Ear Effusion; Secretory Otitis Media; Serous Otitis Media
Parent terms: is a otitis media
Evidence codes: IAGP association of genotype and phenotype; IDA direct assay; IEP expression pattern; ISO sequence orthology

Genes annotated directly (25):
- A2M (alpha-2-macroglobulin): ISO PMID:2454602
- ANKRD11 (ankyrin repeat domain 11): IAGP from ClinVar PMID:25413698
- C3 (complement C3): disease progression, IEP PMID:11037838
- CHD7 (chromodomain helicase DNA binding protein 7): IAGP from ClinVar
- FLT1 (fms related receptor tyrosine kinase 1): ISO PMID:12875575
- GLB1 (galactosidase beta 1): ISO PMID:2837976
- GUSB (glucuronidase beta): ISO PMID:2837976
- IFNG (interferon gamma): IEP PMID:16055981; ISO PMID:15938212
- IL1B (interleukin 1 beta): ISO PMID:18568516; ISO PMID:8302123
- IL4 (interleukin 4): ISO PMID:18975780
- IL4R (interleukin 4 receptor): treatment, ISO PMID:12297806
- KDR (kinase insert domain receptor): ISO PMID:12875575
- LTF (lactotransferrin): treatment, IDA PMID:21079169
- MUC5AC (mucin 5AC, oligomeric mucus/gel-forming): IEP PMID:20713760; ISO PMID:22336013
- MUC5B (mucin 5B, oligomeric mucus/gel-forming): IEP PMID:16540890; ISO PMID:22336013
- OXGR1 (oxoglutarate receptor 1): ISO PMID:23200873
- PTAFR (platelet activating factor receptor): treatment, ISO PMID:14759570
- SCNN1A (sodium channel epithelial 1 subunit alpha): ISO PMID:19732969
- SCNN1B (sodium channel epithelial 1 subunit beta): ISO PMID:19732969
- SCNN1G (sodium channel epithelial 1 subunit gamma): ISO PMID:19732969
- SERPINA1 (serpin family A member 1): ISO PMID:2454602
- TLR2 (toll like receptor 2): ISO PMID:22336013
- TLR4 (toll like receptor 4): ISO PMID:22336013
- TNF (tumor necrosis factor): ISO PMID:18568516
- VEGFA (vascular endothelial growth factor A): ISO PMID:22907120
